intermediate-density lipoprotein particle (GO:0034363)
Mus musculus, miEAA, GO Annotations indirect mature

microRNAs (9):
mmu-miR-106a-5p mmu-miR-122-5p mmu-miR-135a-5p mmu-miR-15a-5p mmu-miR-16-5p mmu-miR-17-5p mmu-miR-200b-3p mmu-miR-20a-5p mmu-miR-541-5p
